Glycyrrhiza glabra: curated Gene Ontology annotations
Source: UniProt-GOA
Evidence codes: EXP inferred from experiment; IDA direct assay

pentacyclic triterpenoid biosynthetic process (biological process, GO:0019745)
- LUS1 (Lupeol synthase): involved in, IDA PMID:15256745

beta-amyrin synthase activity (molecular function, GO:0042300)
- bAS1 (Beta-amyrin synthase): enables, EXP PMID:11510484

lupeol synthase activity (molecular function, GO:0042299)
- LUS1: enables, IDA PMID:15256745
